# No annotation - 16

Organism: Homo sapiens
Source: Harmonizome dataset CM4AI U2OS Cell Map Protein Localization Assemblies
Set type: biological term
Association: protein-biological term associations from integrated AP-MS interactions and IF imaging
Measurement: association by data aggregation

Genes (7):
ADAM15, C9orf78, ITPKC, KMT2E, MPP7, N4BP2L2, TBKBP1
